Phenotype: resistance to magnesium chloride and sodium dodecyl sulfate (part 1 of 4)
Species: Schizosaccharomyces pombe
Database: PomBase single-locus phenotype annotations
Description: An increased chemical resistance phenotype observed in the vegetative growth phase of the life cycle in which cells grow in the presence of higher concentrations of magnesium chloride and sodium dodecyl sulfate than normal.
Identifier: FYPO:0009087
Synonyms: resistance to magnesium chloride and SDS; resistance to magnesium chloride and SDS during vegetative growth; resistance to magnesium chloride and SDS in combination; resistance to magnesium chloride and sodium dodecyl sulfate during vegetative growth; resistance to magnesium chloride and sodium dodecyl sulfate in combination; resistant to magnesium chloride and SDS
Parent terms: is a increased resistance to chemical during vegetative growth

Genes whose perturbation gives this phenotype (1393):
- spn2: spn2delta (deletion, cell growth assay) PMID:37787768
- SPOM_SPBC1711.09C: SPBC1711.09cdelta (deletion, cell growth assay) PMID:37787768
- yos9: yos9delta (deletion, cell growth assay) PMID:37787768
- nnr2: nnr2delta (deletion, cell growth assay) PMID:37787768
- pmk1 (MAP kinase Pmk1): pmk1delta (deletion, cell growth assay) PMID:37787768
- SPOM_SPCC162.03: SPCC162.03delta (deletion, cell growth assay) PMID:37787768
- mrm2: mrm2delta (deletion, cell growth assay) PMID:37787768
- btb1: btb1delta (deletion, cell growth assay) PMID:37787768
- pin1: pin1delta (deletion, cell growth assay) PMID:37787768
- fah2: fah2delta (deletion, cell growth assay) PMID:37787768
- prt2: prt2delta (deletion, cell growth assay) PMID:37787768
- ddb1: ddb1delta (deletion, cell growth assay) PMID:37787768
- atp11: atp11delta (deletion, cell growth assay) PMID:37787768
- mam2: mam2delta (deletion, cell growth assay) PMID:37787768
- sck2: sck2delta (deletion, cell growth assay) PMID:37787768
- gem1: gem1delta (deletion, cell growth assay) PMID:37787768
- SPOM_SPCC736.02: SPCC736.02delta (deletion, cell growth assay) PMID:37787768
- tim13: tim13delta (deletion, cell growth assay) PMID:37787768
- SPOM_SPAC513.07: SPAC513.07delta (deletion, cell growth assay) PMID:37787768
- SPOM_SPBPB2B2.14C: SPBPB2B2.14cdelta (deletion, cell growth assay) PMID:37787768
- vts1: vts1delta (deletion, cell growth assay) PMID:37787768
- isp7: isp7delta (deletion, cell growth assay) PMID:37787768
- oxa101: oxa101delta (deletion, cell growth assay) PMID:37787768
- efm2: efm2delta (deletion, cell growth assay) PMID:37787768
- pab2: pab2delta (deletion, cell growth assay) PMID:37787768
- pnu1: pnu1delta (deletion, cell growth assay) PMID:37787768
- atp3: atp3delta (deletion, cell growth assay) PMID:37787768
- SPOM_SPCC613.02: SPCC613.02delta (deletion, cell growth assay) PMID:37787768
- brc1: brc1delta (deletion, cell growth assay) PMID:37787768
- SPOM_SPCC24B10.02C: SPCC24B10.02cdelta (deletion, cell growth assay) PMID:37787768
- din1: din1delta (deletion, cell growth assay) PMID:37787768
- syp1: syp1delta (deletion, cell growth assay) PMID:37787768
- SPOM_SPCC553.12C: SPCC553.12cdelta (deletion, cell growth assay) PMID:37787768
- mug125: mug125delta (deletion, cell growth assay) PMID:37787768
- pvg3: pvg3delta (deletion, cell growth assay) PMID:37787768
- coq10: coq10delta (deletion, cell growth assay) PMID:37787768
- npr2: npr2delta (deletion, cell growth assay) PMID:37787768
- atp10: atp10delta (deletion, cell growth assay) PMID:37787768
- pvg2: pvg2delta (deletion, cell growth assay) PMID:37787768
- efm3: efm3delta (deletion, cell growth assay) PMID:37787768
- cid16: cid16delta (deletion, cell growth assay) PMID:37787768
- rpn10: rpn10delta (deletion, cell growth assay) PMID:37787768
- mug97: mug97delta (deletion, cell growth assay) PMID:37787768
- his2: his2delta (deletion, cell growth assay) PMID:37787768
- SPOM_SPAC1687.07: SPAC1687.07delta (deletion, cell growth assay) PMID:37787768
- xks1: xks1delta (deletion, cell growth assay) PMID:37787768
- crn1: crn1delta (deletion, cell growth assay) PMID:37787768
- cyc2: cyc2delta (deletion, cell growth assay) PMID:37787768
- bit61: bit61delta (deletion, cell growth assay) PMID:37787768
- spa1 (ornithine decarboxylase antizyme spa1): spa1delta (deletion, cell growth assay) PMID:37787768
- SPOM_SPAC11D3.11C: SPAC11D3.11cdelta (deletion, cell growth assay) PMID:37787768
- mug109: mug109delta (deletion, cell growth assay) PMID:37787768
- mde7: mde7delta (deletion, cell growth assay) PMID:37787768
- atf31 (DNA-binding transcription factor Atf31): atf31delta (deletion, cell growth assay) PMID:37787768
- cid13: cid13delta (deletion, cell growth assay) PMID:37787768
- mug124: mug124delta (deletion, cell growth assay) PMID:37787768
- idh2: idh2delta (deletion, cell growth assay) PMID:37787768
- kgd4: kgd4delta (deletion, cell growth assay) PMID:37787768
- alg6: alg6delta (deletion, cell growth assay) PMID:37787768
- meu31: meu31delta (deletion, cell growth assay) PMID:37787768
- SPOM_SPAC17A2.11 (uncharacterized protein): SPAC17A2.11delta (deletion, cell growth assay) PMID:37787768
- ecm14: ecm14delta (deletion, cell growth assay) PMID:37787768
- atg10: atg10delta (deletion, cell growth assay) PMID:37787768
- fig4: fig4delta (deletion, cell growth assay) PMID:37787768
- vps1: vps1delta (deletion, cell growth assay) PMID:37787768
- tom70: tom70delta (deletion, cell growth assay) PMID:37787768
- myh1: myh1delta (deletion, cell growth assay) PMID:37787768
- svf2: svf2delta (deletion, cell growth assay) PMID:37787768
- dcw1: dcw1delta (deletion, cell growth assay) PMID:37787768
- shg1: shg1delta (deletion, cell growth assay) PMID:37787768
- mug182: mug182delta (deletion, cell growth assay) PMID:37787768
- ymc1: ymc1delta (deletion, cell growth assay) PMID:37787768
- shy1: shy1delta (deletion, cell growth assay) PMID:37787768
- eta2: eta2delta (deletion, cell growth assay) PMID:37787768
- SPOM_SPAPB24D3.08C: SPAPB24D3.08cdelta (deletion, cell growth assay) PMID:37787768
- slt1: slt1delta (deletion, cell growth assay) PMID:37787768
- pof15: pof15delta (deletion, cell growth assay) PMID:37787768
- SPOM_SPBC1289.14: SPBC1289.14delta (deletion, cell growth assay) PMID:37787768
- abc4: abc4delta (deletion, cell growth assay) PMID:37787768
- end3: end3delta (deletion, cell growth assay) PMID:37787768
- phx1: phx1delta (deletion, cell growth assay) PMID:37787768
- pby1: pby1delta (deletion, cell growth assay) PMID:37787768
- rps23: rps23delta (deletion, cell growth assay) PMID:37787768
- SPOM_SPCC417.12: SPCC417.12delta (deletion, cell growth assay) PMID:37787768
- pet1: pet1delta (deletion, cell growth assay) PMID:37787768
- SPOM_SPAC10F6.17C: ptc5delta (deletion, cell growth assay) PMID:37787768
- rps402: rps402delta (deletion, cell growth assay) PMID:37787768
- arg1 (acetylornithine aminotransferase): arg1delta (deletion, cell growth assay) PMID:37787768
- rbd1 (rhomboid protease): rbd1delta (deletion, cell growth assay) PMID:37787768
- crp79: crp79delta (deletion, cell growth assay) PMID:37787768
- mug165 (protein mug165): mug165delta (deletion, cell growth assay) PMID:37787768
- imt1: imt1delta (deletion, cell growth assay) PMID:37787768
- mic60: mic60delta (deletion, cell growth assay) PMID:37787768
- abc2: abc2delta (deletion, cell growth assay) PMID:37787768
- ntu2: ntu2delta (deletion, cell growth assay) PMID:37787768
- ppk15: ppk15delta (deletion, cell growth assay) PMID:37787768
- pdp3 (PWWP domain-containing protein): pdp3delta (deletion, cell growth assay) PMID:37787768
- gaf1: gaf1delta (deletion, cell growth assay) PMID:37787768
- ubp9: ubp9delta (deletion, cell growth assay) PMID:37787768
- SPOM_SPCC126.11C: SPCC126.11cdelta (deletion, cell growth assay) PMID:37787768
- amt2: amt2delta (deletion, cell growth assay) PMID:37787768
- SPOM_SPBC359.01: SPBC359.01delta (deletion, cell growth assay) PMID:37787768
- grp2: grp2delta (deletion, cell growth assay) PMID:37787768
- gpl1: gpl1delta (deletion, cell growth assay) PMID:37787768
- SPOM_SPAC3C7.04: SPAC3C7.04delta (deletion, cell growth assay) PMID:37787768
- gep3: gep3delta (deletion, cell growth assay) PMID:37787768
- ely5: ely5delta (deletion, cell growth assay) PMID:37787768
- atg3: atg3delta (deletion, cell growth assay) PMID:37787768
- met1: met1delta (deletion, cell growth assay) PMID:37787768
- ppk30: ppk30delta (deletion, cell growth assay) PMID:37787768
- oms1: oms1delta (deletion, cell growth assay) PMID:37787768
- hsp16: hsp16delta (deletion, cell growth assay) PMID:37787768
- dal81: dal81delta (deletion, cell growth assay) PMID:37787768
- mug106: mug106delta (deletion, cell growth assay) PMID:37787768
- ime4: ime4delta (deletion, cell growth assay) PMID:37787768
- mks1: mks1delta (deletion, cell growth assay) PMID:37787768
- mac1: mac1delta (deletion, cell growth assay) PMID:37787768
- set1: set1delta (deletion, cell growth assay) PMID:37787768
- rex1: rex1delta (deletion, cell growth assay) PMID:37787768
- SPOM_SPBC2A9.03: SPBC2A9.03delta (deletion, cell growth assay) PMID:37787768
- acl4: acl4delta (deletion, cell growth assay) PMID:37787768
- eno102: eno102delta (deletion, cell growth assay) PMID:37787768
- vsb1: vsb1delta (deletion, cell growth assay) PMID:37787768
- mug168 (protein mug168): mug168delta (deletion, cell growth assay) PMID:37787768
- dgc1 (D-glutamate cyclase): dgc1delta (deletion, cell growth assay) PMID:37787768
- rps1701: rps1701delta (deletion, cell growth assay) PMID:37787768
- rpl501: rpl501delta (deletion, cell growth assay) PMID:37787768
- rdl1: rdl1delta (deletion, cell growth assay) PMID:37787768
- cyc3: cyc3delta (deletion, cell growth assay) PMID:37787768
- hnt3: hnt3delta (deletion, cell growth assay) PMID:37787768
- rga4: rga4delta (deletion, cell growth assay) PMID:37787768
- SPOM_SPCC1620.13: SPCC1620.13delta (deletion, cell growth assay) PMID:37787768
- sfp1: sfp1delta (deletion, cell growth assay) PMID:37787768
- SPOM_SPAC7D4.05: SPAC7D4.05delta (deletion, cell growth assay) PMID:37787768
- SPOM_SPAC17C9.11C: SPAC17C9.11cdelta (deletion, cell growth assay) PMID:37787768
- tcd1: tcd1delta (deletion, cell growth assay) PMID:37787768
- res2: res2delta (deletion, cell growth assay) PMID:37787768
- SPOM_SPAC186.02C: SPAC186.02cdelta (deletion, cell growth assay) PMID:37787768
- fbp1: fbp1delta (deletion, cell growth assay) PMID:37787768
- pcf3: pcf3delta (deletion, cell growth assay) PMID:37787768
- SPOM_SPBC530.07C: SPBC530.07cdelta (deletion, cell growth assay) PMID:37787768
- tom5: tom5delta (deletion, cell growth assay) PMID:37787768
- nup131: nup131delta (deletion, cell growth assay) PMID:37787768
- cwf19: cwf19delta (deletion, cell growth assay) PMID:37787768
- nde1: nde1delta (deletion, cell growth assay) PMID:37787768
- alg12: alg12delta (deletion, cell growth assay) PMID:37787768
- pfl4: pfl4delta (deletion, cell growth assay) PMID:37787768
- aif1: aif1delta (deletion, cell growth assay) PMID:37787768
- atg22: atg22delta (deletion, cell growth assay) PMID:37787768
- not11: not11delta (deletion, cell growth assay) PMID:37787768
- SPOM_SPBC1685.04: SPBC1685.04delta (deletion, cell growth assay) PMID:37787768
- cid1: cid1delta (deletion, cell growth assay) PMID:37787768
- irc20: irc20delta (deletion, cell growth assay) PMID:37787768
- atg8: atg8delta (deletion, cell growth assay) PMID:37787768
- pho4: pho4delta (deletion, cell growth assay) PMID:37787768
- hem2: hem2delta (deletion, cell growth assay) PMID:37787768
- ppm2: ppm2delta (deletion, cell growth assay) PMID:37787768
- mal1: mal1delta (deletion, cell growth assay) PMID:37787768
- prz1: prz1delta (deletion, cell growth assay) PMID:37787768
- snx3: snx3delta (deletion, cell growth assay) PMID:37787768
- tac1: tac1delta (deletion, cell growth assay) PMID:37787768
- SPOM_SPBC146.02: SPBC146.02delta (deletion, cell growth assay) PMID:37787768
- SPOM_SPCC191.05C: SPCC191.05cdelta (deletion, cell growth assay) PMID:37787768
- ecl3: ecl3delta (deletion, cell growth assay) PMID:37787768
- mmp2 (endopeptidase catalytic subunit): mmp2delta (deletion, cell growth assay) PMID:37787768
- sod1: sod1delta (deletion, cell growth assay) PMID:37787768
- SPOM_SPBC1773.04: SPBC1773.04delta (deletion, cell growth assay) PMID:37787768
- tam11: tam11delta (deletion, cell growth assay) PMID:37787768
- prf1: prf1delta (deletion, cell growth assay) PMID:37787768
- yea4: yea4delta (deletion, cell growth assay) PMID:37787768
- pck2: pck2delta (deletion, cell growth assay) PMID:37787768
- dam1: dam1delta (deletion, cell growth assay) PMID:37787768
- hxk1: hxk1delta (deletion, cell growth assay) PMID:37787768
- ice2: ice2delta (deletion, cell growth assay) PMID:37787768
- rpl3402: rpl3402delta (deletion, cell growth assay) PMID:37787768
- ura5: ura5delta (deletion, cell growth assay) PMID:37787768
- trm82 (tRNA (guanine-N7-)-methyltransferase subunit Trm82): trm82delta (deletion, cell growth assay) PMID:37787768
- pgp1: pgp1delta (deletion, cell growth assay) PMID:37787768
- swi1: swi1delta (deletion, cell growth assay) PMID:37787768
- aim41: aim41delta (deletion, cell growth assay) PMID:37787768
- SPOM_SPAC222.13C: SPAC222.13cdelta (deletion, cell growth assay) PMID:37787768
- rps3002: rps3002delta (deletion, cell growth assay) PMID:37787768
- SPOM_SPAP8A3.07C: aro3delta (deletion, cell growth assay) PMID:37787768
- tup11 (transcriptional corepressor Tup11): tup11delta (deletion, cell growth assay) PMID:37787768
- sla1: sla1delta (deletion, cell growth assay) PMID:37787768
- ada1: ada1delta (deletion, cell growth assay) PMID:37787768
- tlc4: tlc4delta (deletion, cell growth assay) PMID:37787768
- atg4: atg4delta (deletion, cell growth assay) PMID:37787768
- swc2: swc2delta (deletion, cell growth assay) PMID:37787768
- yaf9: yaf9delta (deletion, cell growth assay) PMID:37787768
- dpe1: dpe1delta (deletion, cell growth assay) PMID:37787768
- srp1: srp1delta (deletion, cell growth assay) PMID:37787768
- SPOM_SPBPB10D8.02C: SPBPB10D8.02cdelta (deletion, cell growth assay) PMID:37787768
- tfs1 (transcription elongation factor Tfs1): tfs1delta (deletion, cell growth assay) PMID:37787768
- omh4: omh4delta (deletion, cell growth assay) PMID:37787768
- mug163: mug163delta (deletion, cell growth assay) PMID:37787768
- sil1: sil1delta (deletion, cell growth assay) PMID:37787768
- pdx1: pdx1delta (deletion, cell growth assay) PMID:37787768
- yip11: yip11delta (deletion, cell growth assay) PMID:37787768
- SPOM_SPBPB2B2.19C: SPBPB2B2.19cdelta (deletion, cell growth assay) PMID:37787768
- SPOM_SPBC1778.07: SPBC1778.07delta (deletion, cell growth assay) PMID:37787768
- clr2: clr2delta (deletion, cell growth assay) PMID:37787768
- min8: min8delta (deletion, cell growth assay) PMID:37787768
- alg9: alg9delta (deletion, cell growth assay) PMID:37787768
- rbm10: rbm10delta (deletion, cell growth assay) PMID:37787768
- pth1: pth1delta (deletion, cell growth assay) PMID:37787768
- leo1: leo1delta (deletion, cell growth assay) PMID:37787768
- cig1: cig1delta (deletion, cell growth assay) PMID:37787768
- vid27: vid27delta (deletion, cell growth assay) PMID:37787768
- mug130 (protein mug130): mug130delta (deletion, cell growth assay) PMID:37787768
- sut1: sut1delta (deletion, cell growth assay) PMID:37787768
- SPOM_SPAP32A8.02: SPAP32A8.02delta (deletion, cell growth assay) PMID:37787768
- sib2: sib2delta (deletion, cell growth assay) PMID:37787768
- fnx2: fnx2delta (deletion, cell growth assay) PMID:37787768
- fur4: fur4delta (deletion, cell growth assay) PMID:37787768
- tea5: tea5delta (deletion, cell growth assay) PMID:37787768
- uvi31 (cysteine-rich palmitoylated domain-containing protein): uvi31delta (deletion, cell growth assay) PMID:37787768
- osr1: osr1delta (deletion, cell growth assay) PMID:37787768
- tra1: tra1delta (deletion, cell growth assay) PMID:37787768
- rpp201: rpp201delta (deletion, cell growth assay) PMID:37787768
- atg2402: atg2402delta (deletion, cell growth assay) PMID:37787768
- cnt6: cnt6delta (deletion, cell growth assay) PMID:37787768
- SPOM_SPCC4B3.06C: SPCC4B3.06cdelta (deletion, cell growth assay) PMID:37787768
- SPOM_SPBC1271.07C: SPBC1271.07cdelta (deletion, cell growth assay) PMID:37787768
- sdd3: sdd3delta (deletion, cell growth assay) PMID:37787768
- yih1: yih1delta (deletion, cell growth assay) PMID:37787768
- atg12: atg12delta (deletion, cell growth assay) PMID:37787768
- cti1: cti1delta (deletion, cell growth assay) PMID:37787768
- php2: php2delta (deletion, cell growth assay) PMID:37787768
- SPOM_SPAC8E11.06: SPAC8E11.06delta (deletion, cell growth assay) PMID:37787768
- zym1: zym1delta (deletion, cell growth assay) PMID:37787768
- SPOM_SPAC18G6.13: eas1delta (deletion, cell growth assay) PMID:37787768
- abh1: abh1delta (deletion, cell growth assay) PMID:37787768
- SPOM_SPBCPT2R1.03: SPBCPT2R1.03delta (deletion, cell growth assay) PMID:37787768
- cbs2: cbs2delta (deletion, cell growth assay) PMID:37787768
- sdh8: sdh8delta (deletion, cell growth assay) PMID:37787768
- cmk2: cmk2delta (deletion, cell growth assay) PMID:37787768
- twf1: twf1delta (deletion, cell growth assay) PMID:37787768
- fas1: fas1delta (deletion, cell growth assay) PMID:37787768
- SPOM_SPBC12C2.01C: SPBC12C2.01cdelta (deletion, cell growth assay) PMID:37787768
- SPOM_SPBC11C11.06C: mom14delta (deletion, cell growth assay) PMID:37787768
- psy2 (serine/threonine protein phosphatase PP4 regulatory subunit 3 Psy2): psy2delta (deletion, cell growth assay) PMID:37787768
- mil1: mil1delta (deletion, cell growth assay) PMID:37787768
- pof10: pof10delta (deletion, cell growth assay) PMID:37787768
- sim3: sim3delta (deletion, cell growth assay) PMID:37787768
- tsc2: tsc2delta (deletion, cell growth assay) PMID:37787768
- gnr1: gnr1delta (deletion, cell growth assay) PMID:37787768
- pdi2: pdi2delta (deletion, cell growth assay) PMID:37787768
- SPOM_SPCC550.08: SPCC550.08delta (deletion, cell growth assay) PMID:37787768
- SPBC460.05: SPBC460.05delta (deletion, cell growth assay) PMID:37787768
- trm112: trm112delta (deletion, cell growth assay) PMID:37787768
- hsp9: hsp9delta (deletion, cell growth assay) PMID:37787768
- SPOM_SPBC4B4.12C: SPBC4B4.12cdelta (deletion, cell growth assay) PMID:37787768
- leu3: leu3delta (deletion, cell growth assay) PMID:37787768
- gef2: gef2delta (deletion, cell growth assay) PMID:37787768
- nep1: nep1delta (deletion, cell growth assay) PMID:37787768
- saf5: saf5delta (deletion, cell growth assay) PMID:37787768
- emp24: emp24delta (deletion, cell growth assay) PMID:37787768
- nrk1: nrk1delta (deletion, cell growth assay) PMID:37787768
- SPOM_SPBC887.08: SPBC887.08delta (deletion, cell growth assay) PMID:37787768
- SPOM_SPCC126.12: SPCC126.12delta (deletion, cell growth assay) PMID:37787768
- est1: est1delta (deletion, cell growth assay) PMID:37787768
- mak1: mak1delta (deletion, cell growth assay) PMID:37787768
- klp3: klp3delta (deletion, cell growth assay) PMID:37787768
- bgl2 (glucan beta-glucosidase Bgl2): bgl2delta (deletion, cell growth assay) PMID:37787768
- myo1: myo1delta (deletion, cell growth assay) PMID:37787768
- git3: git3delta (deletion, cell growth assay) PMID:37787768
- SPOM_SPBC725.03: SPBC725.03delta (deletion, cell growth assay) PMID:37787768
- pkl1: pkl1delta (deletion, cell growth assay) PMID:37787768
- rid1: rid1delta (deletion, cell growth assay) PMID:37787768
- emc10: emc10delta (deletion, cell growth assay) PMID:37787768
- xdj1: xdj1delta (deletion, cell growth assay) PMID:37787768
- spo6: spo6delta (deletion, cell growth assay) PMID:37787768
- tif452: tif452delta (deletion, cell growth assay) PMID:37787768
- rud3: rud3delta (deletion, cell growth assay) PMID:37787768
- SPOM_SPCC330.07C: SPCC330.07cdelta (deletion, cell growth assay) PMID:37787768
- emr1: emr1delta (deletion, cell growth assay) PMID:37787768
- gas2: gas2delta (deletion, cell growth assay) PMID:37787768
- wos2: wos2delta (deletion, cell growth assay) PMID:37787768
- swr1: swr1delta (deletion, cell growth assay) PMID:37787768
- tps2: tps2delta (deletion, cell growth assay) PMID:37787768
- pfl6: pfl6delta (deletion, cell growth assay) PMID:37787768
- pvg5: pvg5delta (deletion, cell growth assay) PMID:37787768
- caf16 (CCR4-Not complex subunit Caf16): caf16delta (deletion, cell growth assay) PMID:37787768
- apl1: apl1delta (deletion, cell growth assay) PMID:37787768
- ysa1: ysa1delta (deletion, cell growth assay) PMID:37787768
- any2: any2delta (deletion, cell growth assay) PMID:37787768
- nhm1: nhm1delta (deletion, cell growth assay) PMID:37787768
- ung1 (uracil-DNA N-glycosylase Ung1): ung1delta (deletion, cell growth assay) PMID:37787768
- SPOM_SPBP23A10.11C: SPBP23A10.11cdelta (deletion, cell growth assay) PMID:37787768
- SPOM_SPBC21.03C: SPBC21.03cdelta (deletion, cell growth assay) PMID:37787768
- SPOM_SPAC57A7.05: SPAC57A7.05delta (deletion, cell growth assay) PMID:37787768
- csx1: csx1delta (deletion, cell growth assay) PMID:37787768
- hen1: hen1delta (deletion, cell growth assay) PMID:37787768
- hnt1: hnt1delta (deletion, cell growth assay) PMID:37787768
- SPOM_SPAC11D3.10: SPAC11D3.10delta (deletion, cell growth assay) PMID:37787768
- SPOM_SPAC20G4.09: SPAC20G4.09delta (deletion, cell growth assay) PMID:37787768
- trm10: trm10delta (deletion, cell growth assay) PMID:37787768
- SPOM_SPAC11D3.02C: SPAC11D3.02cdelta (deletion, cell growth assay) PMID:37787768
- vgl1: vgl1delta (deletion, cell growth assay) PMID:37787768
- SPOM_SPAC1783.01: SPAC1783.01delta (deletion, cell growth assay) PMID:37787768
- fma1 (methionine aminopeptidase Fma1): fma1delta (deletion, cell growth assay) PMID:37787768
- meu25: meu25delta (deletion, cell growth assay) PMID:37787768
- tsf1: tsf1delta (deletion, cell growth assay) PMID:37787768
- bsu1: bsu1delta (deletion, cell growth assay) PMID:37787768
- pku80: pku80delta (deletion, cell growth assay) PMID:37787768
- ept1: ept1delta (deletion, cell growth assay) PMID:37787768
- mkh1: mkh1delta (deletion, cell growth assay) PMID:37787768
- csn1: csn1delta (deletion, cell growth assay) PMID:37787768
- rap1: rap1delta (deletion, cell growth assay) PMID:37787768
- poz1 (protein Poz1): poz1delta (deletion, cell growth assay) PMID:37787768
- ctu2: ctu2delta (deletion, cell growth assay) PMID:37787768
- sus1: sus1delta (deletion, cell growth assay) PMID:37787768
- pom152: pom152delta (deletion, cell growth assay) PMID:37787768
- rbd4: rbd4delta (deletion, cell growth assay) PMID:37787768
- mnr2: mnr2delta (deletion, cell growth assay) PMID:37787768
- rpt6: rpt6delta (deletion, cell growth assay) PMID:37787768
- nnt1: efm7delta (deletion, cell growth assay) PMID:37787768
- azr1: azr1delta (deletion, cell growth assay) PMID:37787768
- rec7: rec7delta (deletion, cell growth assay) PMID:37787768
- but1: but1delta (deletion, cell growth assay) PMID:37787768
- dtd1: dtd1delta (deletion, cell growth assay) PMID:37787768
- bdc1: bdc1delta (deletion, cell growth assay) PMID:37787768
- cpp1: cpp1delta (deletion, cell growth assay) PMID:37787768
- eki1: eki1delta (deletion, cell growth assay) PMID:37787768
- mpd1 (thioredoxin family protein): mpd1delta (deletion, cell growth assay) PMID:37787768
- yta4: yta4delta (deletion, cell growth assay) PMID:37787768
- pfl7: pfl7delta (deletion, cell growth assay) PMID:37787768
- SPOM_SPAC22H10.08: SPAC22H10.08delta (deletion, cell growth assay) PMID:37787768
- dsc3: dsc3delta (deletion, cell growth assay) PMID:37787768
- oss1: oss1delta (deletion, cell growth assay) PMID:37787768
- SPOM_SPBP4H10.18C: SPBP4H10.18cdelta (deletion, cell growth assay) PMID:37787768
- fkh2: fkh2delta (deletion, cell growth assay) PMID:37787768
- doa10: doa10delta (deletion, cell growth assay) PMID:37787768
- rti1: rti1delta (deletion, cell growth assay) PMID:37787768
- elc1: elc1delta (deletion, cell growth assay) PMID:37787768
- pcs2: pcs2delta (deletion, cell growth assay) PMID:37787768
- rhp26: rhp26delta (deletion, cell growth assay) PMID:37787768
- puf6: puf6delta (deletion, cell growth assay) PMID:37787768
- trm402: trm402delta (deletion, cell growth assay) PMID:37787768
- rad24: rad24delta (deletion, cell growth assay) PMID:37787768
- chk1 (protein kinase Chk1): chk1delta (deletion, cell growth assay) PMID:37787768
- SPOM_SPAPJ695.01C: SPAPJ695.01cdelta (deletion, cell growth assay) PMID:37787768
- cox18: cox18delta (deletion, cell growth assay) PMID:37787768
- SPOM_SPCC622.01C: SPCC622.01cdelta (deletion, cell growth assay) PMID:37787768
- oma1: oma1delta (deletion, cell growth assay) PMID:37787768
- fft1: fft1delta (deletion, cell growth assay) PMID:37787768
- acb1: acb1delta (deletion, cell growth assay) PMID:37787768
- qcr6: qcr6delta (deletion, cell growth assay) PMID:37787768
- cda1: cda1delta (deletion, cell growth assay) PMID:37787768
- pfl8: pfl8delta (deletion, cell growth assay) PMID:37787768
- SPOM_SPAC18B11.11: SPAC18B11.11delta (deletion, cell growth assay) PMID:37787768
- syt22: syt22delta (deletion, cell growth assay) PMID:37787768
- coa5: coa5delta (deletion, cell growth assay) PMID:37787768
- rbd2: rbd2delta (deletion, cell growth assay) PMID:37787768
- SPOM_SPAC212.02: SPAC212.02delta (deletion, cell growth assay) PMID:37787768
- sif2: sif2delta (deletion, cell growth assay) PMID:37787768
- gsa1: gsa1delta (deletion, cell growth assay) PMID:37787768
